Phenotype: Jerky ocular pursuit movements
Species: Homo sapiens
Database: Human Phenotype Ontology gene annotations
Identifier: HP:0008003
Synonyms: Jerky smooth pursuit
Parent terms: is a Abnormality of ocular smooth pursuit

Genes with this phenotype in their diseases (9):
- KCNC3 (potassium voltage-gated channel subfamily C member 3): spinocerebellar ataxia type 13 (OMIM:605259); Spinocerebellar ataxia type 13 (ORPHA:98768, occasional)
- SYNE1 (spectrin repeat containing nuclear envelope protein 1): autosomal recessive ataxia, Beauce type (OMIM:610743, 23/51)
- PLD3 (phospholipase D family member 3): spinocerebellar ataxia 46 (OMIM:617770)
- SPTBN2 (spectrin beta, non-erythrocytic 2): autosomal recessive spinocerebellar ataxia 14 (OMIM:615386, 3/3); Spectrin-associated autosomal recessive cerebellar ataxia (ORPHA:352403, occasional)
- GBA2 (glucosylceramidase beta 2): Autosomal recessive spastic paraplegia type 46 (ORPHA:320391, occasional); hereditary spastic paraplegia 46 (OMIM:614409)
- TTBK2 (tau tubulin kinase 2): spinocerebellar ataxia type 11 (OMIM:604432, 18/18); Spinocerebellar ataxia type 11 (ORPHA:98767, very frequent)
- PRNP (prion protein (Kanno blood group)): Huntington disease-like 1 (ORPHA:157941, occasional)
- AARS1 (alanyl-tRNA synthetase 1): trichothiodystrophy 8, nonphotosensitive (OMIM:619691, 1/2)
- GDAP2 (ganglioside induced differentiation associated protein 2): spinocerebellar ataxia, autosomal recessive 27 (OMIM:618369, 2/2)

Genes in whose patients this phenotype was looked for and not seen (1):
- PPFIA3 (PPFI scaffold protein A3): PPFIA3-related neurodevelopmental disorder (OMIM:621122, 0/5)
